GO term: alpha-N-acetylneuraminate alpha-2,8-sialyltransferase activity
Species: Canis lupus familiaris
Database: Gene Ontology annotations
Description: Catalysis of the reaction: CMP-N-acetylneuraminate + alpha-N-acetylneuraminyl-(2->3)-beta-D-galactosyl-R = CMP + alpha-N-acetylneuraminyl-(2->8)-alpha-N-acetylneuraminyl-(2->3)-beta-D-galactosyl-R.
Identifier: GO:0003828
Synonyms: alpha-N-acetylneuraminide alpha-2,8-sialyltransferase activity
Parent terms: is a sialyltransferase activity
Aspect: molecular function
Evidence codes: IBA biological aspect of ancestor; IEA electronic annotation

Genes annotated directly (6):
- ST8SIA1 (ST8 alpha-N-acetyl-neuraminide alpha-2,8-sialyltransferase 1): enables, IEA; IBA
- ST8SIA2 (ST8 alpha-N-acetyl-neuraminide alpha-2,8-sialyltransferase 2): enables, IBA; IEA
- ST8SIA3 (ST8 alpha-N-acetyl-neuraminide alpha-2,8-sialyltransferase 3): enables, IBA; IEA
- ST8SIA4 (ST8 alpha-N-acetyl-neuraminide alpha-2,8-sialyltransferase 4): enables, IEA
- ST8SIA5 (ST8 alpha-N-acetyl-neuraminide alpha-2,8-sialyltransferase 5): enables, IEA
- ST8SIA6 (ST8 alpha-N-acetyl-neuraminide alpha-2,8-sialyltransferase 6): enables, IBA; IEA
